Curated Gene Ontology annotations of one organism
Evidence codes: ISS sequence or structural similarity

mitochondrial inner membrane (cellular component, GO:0005743)
- MT-CYB (Cytochrome b): located in, ISS

Organism: Addax nasomaculatus
